# Saethre-Chotzen syndrome

Organism: Homo sapiens
Source: Enrichr library Rare Diseases GeneRIF ARCHS4 Predictions
Set type: genes associated with a disease
Resource: https://www.ncbi.nlm.nih.gov/gene/about-generif

Genes (200):
ABL1, ACTN1, ADAM33, ADAMTS12, ADAMTS2, ADAMTS7, ADAMTSL1, ADGRA2, AFAP1, ANGPTL2, ANTXR1, APP, ARHGAP35, ARHGEF17, ARHGEF40, ATN1, ATP2B4, ATP8B2, B3GNT9, BCAR1, BGN, CALD1, CALU, CAVIN1, CCDC80,
CCN1, CCN2, CD248, CDC42BPB, CDH11, CEMIP, CHPF2, CKAP4, CLIC4, CLMP, CNOT12, COL12A1, COL16A1, COL18A1, COL1A1, COL1A2, COL4A2, COL5A1, COL5A2, COL6A1, COL6A2, COL6A3, COPZ2, CPZ, CREB3L1,
CRIM1, CTIF, CYTH3, DCHS1, DDR2, DKK3, DOCK1, ECE1, EFEMP2, EHD2, ELN, EMILIN1, EVC, EXT1, FBLN1, FBLN2, FBLN5, FBN1, FERMT2, FGFR1, FKBP10, FKBP9, FLNA, FN1, FRMD6,
FSTL1, FZD2, GAS1, GAS6, GPC1, GPR176, GPX8, GREM1, HDLBP, HEG1, HTRA1, IGFBP4, IGFBP6, ISLR, ITGB1, ITGB5, ITGBL1, JCAD, KANK2, KIRREL1, LAMA4, LAMB1, LAMB2, LAMC1, LLGL1,
LOX, LOXL1, LOXL2, LPAR1, LRP1, LTBP1, LTBP2, LZTS2, MAP4, MARVELD1, MFGE8, MMP14, MMP2, MPRIP, MRC2, MRGPRF, MXRA5, MXRA7, MXRA8, MYH9, MYL9, MYLK, MYO1C, MYOF, NDST1,
NFATC4, NIBAN2, NID1, NID2, NLGN2, NOTCH2, P3H3, PAMR1, PARVA, PCDH18, PCDHGA12, PCDHGB5, PCOLCE, PDGFRB, PDLIM7, PIP5K1C, PLOD1, PLXNA1, PODN, POFUT2, PRRX1, PRRX2, PTK7, PTPRS, PXDN,
RAB11FIP5, RAI14, RCN3, RECK, SASH1, SCARF2, SEC61A1, SELENON, SEPTIN11, SERPINH1, SH3BP4, SH3PXD2A, SH3PXD2B, SHC1, SKI, SLC12A4, SLIT3, SNX33, SPARC, SSC5D, STC2, SYDE1, TAGLN, TEAD1, TEAD2,
TEAD3, THBS1, THBS2, THY1, TIMP2, TMEM119, TMEM184B, TNC, TNFRSF11B, TPM4, TRAM2, TRIO, TRIOBP, TSPAN9, TTYH3, TWIST2, VASN, VCL, VEGFC, VIM, WNT5B, YAP1, ZC3H7B, ZCCHC24, ZNF469
